Erythema Nodosum
Homo sapiens, DisGeNET, all sources

UMLS: C0014743
Class: Disease or Syndrome

Score 0.1 to 0.3 (7):
HLA-DRB1, XIAP, NOD2, PSMB8, ADA2, BTNL2, RPSAP35

Score below 0.1, mostly text-mined (44):
- TNF (tumor necrosis factor)
- HLA-B (major histocompatibility complex, class I, B)
- BRAF (B-Raf proto-oncogene, serine/threonine kinase)
- CDKN2A (cyclin dependent kinase inhibitor 2A)
- CDKN2D (cyclin dependent kinase inhibitor 2D)
- ESR1 (estrogen receptor 1)
- F9 (coagulation factor IX)
- FLNB (filamin B)
- IL1B (interleukin 1 beta)
- IL2 (interleukin 2)
- IL4 (interleukin 4)
- CXCL8 (C-X-C motif chemokine ligand 8)
- IL10 (interleukin 10)
- INSRR (insulin receptor related receptor)
- ITGAL (integrin subunit alpha L)
- ITGB3 (integrin subunit beta 3)
- LTA (lymphotoxin alpha)
- LY75 (lymphocyte antigen 75)
- MIF (macrophage migration inhibitory factor)
- MMP2 (matrix metallopeptidase 2)
- NOS3 (nitric oxide synthase 3)
- ABCB1 (ATP binding cassette subfamily B member 1)
- PTGER4 (prostaglandin E receptor 4)
- REG1A (regenerating family member 1 alpha)
- SELE (selectin E)
- TGFB1 (transforming growth factor beta 1)
- VDR (vitamin D receptor)
- USO1 (USO1 vesicle transport factor)
- MAGI1 (membrane associated guanylate kinase, WW and PDZ domain containing 1)
- CLCA2 (chloride channel accessory 2)
- SOCS5 (suppressor of cytokine signaling 5)
- NXF1 (nuclear RNA export factor 1)
- TBC1D9 (TBC1 domain family member 9)
- SEC14L2 (SEC14 like lipid binding 2)
- SMUG1 (single-strand-selective monofunctional uracil-DNA glycosylase 1)
- ACAD8 (acyl-CoA dehydrogenase family member 8)
- GPR162 (G protein-coupled receptor 162)
- CD207 (CD207 molecule)
- IL22 (interleukin 22)
- IL23A (interleukin 23 subunit alpha)
- TBC1D24 (TBC1 domain family member 24)
- TUBA1C (tubulin alpha 1c)
- RBM45 (RNA binding motif protein 45)
- H3P13 (H3 histone pseudogene 13)
